# Capillary cell, Retina

Organism: Mus musculus
Source: CellMarker 2.0
Tissue: Retina
Condition: normal

Marker genes (2):
- Slc22a8 (solute carrier family 22 (organic anion transporter), member 8): experiment (PMID 34273276)
- Mfsd2a (MFSD2 lysolipid transporter A, lysophospholipid): experiment (PMID 34273276)

Papers: Specialized endothelial tip cells guide neuroretina vascularization and blood-retina-barrier formation. Developmental cell 2021 (PMID 34273276)
